Squared-off platyspondyly
Homo sapiens, Human Phenotype Ontology gene annotations

Identifier: HP:0008418
Parent terms: is a Platyspondyly

Genes with this phenotype in their diseases (1):
- DDRGK1 (DDRGK domain containing 1): Spondyloepimetaphyseal dysplasia, Shohat type (ORPHA:93352, occasional)
